Gene set: mir650
Species: Homo sapiens
Database: Harmonizome dataset GeneRIF Biological Term Annotations
Description: microRNA 650. microRNAs (miRNAs) are short (20-24 nt) non-coding RNAs that are involved in post-transcriptional regulation of gene expression in multicellular organisms by affecting both the stability and translation of mRNAs. miRNAs are transcribed by RNA polymerase II as part of capped and polyadenylated primary transcripts (pri-miRNAs) that can be either protein-coding or non-coding. The primary transcript is cleaved by the Drosha ribonuclease III enzyme to produce an approximately 70-nt stem-loop precursor miRNA (pre-miRNA), which is further cleaved by the cytoplasmic Dicer ribonuclease to generate the mature miRNA and antisense miRNA star (miRNA*) products. The mature miRNA is incorporated into a RNA-induced silencing complex (RISC), which recognizes target mRNAs through imperfect base pairing with the miRNA and most commonly results in translational inhibition or destabilization of the target mRNA. The RefSeq represents the predicted microRNA stem-loop. [provided by RefSeq, Sep 2009] (NCBI Entrez Gene Database, 723778)
Set type: biological term
Association: gene-biological term associations from literature-supported statements describing functions of genes
Measurement: association by literature curation

Genes (3):
- NDRG2 (NDRG family member 2)
- ING4 (inhibitor of growth family member 4)
- MIR650 (microRNA 650)
